Pathway: heparan sulfate biosynthesis
Species: Mus musculus
Database: MouseCyc, ConsensusPathDB

Genes (28):
A4gnt Hs3st1 B3galt6 B3gnt7 B3gat2 B3gat1 Hs3st4 Hs3st2 Gcnt1 Xylt1 Extl1 Extl3 Hs3st6 Ext2 Gcnt2 Ndst1 Gcnt3 Ndst2 Xylt2 Hs3st3a1 B3gat3 Hs3st5 B4galt7 Extl2 Ndst3
Ndst4 Hs3st3b1 Ext1
